glomerulopathy
Homo sapiens, Harmonizome dataset HPO Gene-Disease Associations

Inflammatory or noninflammatory diseases affecting the glomeruli of the nephron. (Human Phenotype Ontology, HP_0100820)

Link: http://compbio.charite.de/hpoweb/showterm?id=HP:0100820
Set type: phenotype
Association: gene-phenotype associations by mapping disease genes to disease phenotypes
Measurement: association by data aggregation

Genes (52):
- FOXC2 (forkhead box C2)
- IL12RB2 (interleukin 12 receptor subunit beta 2)
- MT-CO1 (mitochondrially encoded cytochrome c oxidase I)
- MT-ND6 (mitochondrially encoded NADH dehydrogenase 6)
- APOE (apolipoprotein E)
- MT-TL1 (mitochondrially encoded tRNA leucine 1 (UUA/G))
- FOS (Fos proto-oncogene, AP-1 transcription factor subunit)
- MT-ND4 (mitochondrially encoded NADH dehydrogenase 4)
- IL10 (interleukin 10)
- TLR4 (toll like receptor 4)
- ELP1 (elongator acetyltransferase complex subunit 1)
- MEFV (MEFV innate immunity regulator, pyrin)
- MT-ND5 (mitochondrially encoded NADH dehydrogenase 5)
- AMMECR1 (AMMECR nuclear protein 1)
- WAS (WASP actin nucleation promoting factor)
- KCNE5 (potassium voltage-gated channel subfamily E regulatory subunit 5)
- BSCL2 (BSCL2 lipid droplet biogenesis associated, seipin)
- HLA-B (major histocompatibility complex, class I, B)
- AGPAT2 (1-acylglycerol-3-phosphate O-acyltransferase 2)
- MT-TS1 (mitochondrially encoded tRNA serine 1 (UCN))
- PTPN22 (protein tyrosine phosphatase non-receptor type 22)
- PRTN3 (proteinase 3)
- WIPF1 (WAS/WASL interacting protein family member 1)
- OCRL (OCRL inositol polyphosphate-5-phosphatase)
- C4A (complement C4A (Chido/Rodgers blood group))
- GLA (galactosidase alpha)
- LPIN2 (lipin 2)
- ACSL4 (acyl-CoA synthetase long chain family member 4)
- DNASE1L3 (deoxyribonuclease 1L3)
- MT-TW (mitochondrially encoded tRNA tryptophan)
- FN1 (fibronectin 1)
- MT-ND1 (mitochondrially encoded NADH dehydrogenase 1)
- STAT4 (signal transducer and activator of transcription 4)
- MT-CO2 (mitochondrially encoded cytochrome c oxidase II)
- MT-TF (mitochondrially encoded tRNA phenylalanine)
- SMARCAL1 (SNF2 related chromatin remodeling annealing helicase 1)
- MT-TQ (mitochondrially encoded tRNA glutamine)
- NOD2 (nucleotide binding oligomerization domain containing 2)
- IL23R (interleukin 23 receptor)
- ALMS1 (ALMS1 centrosome and basal body associated protein)
- WT1 (WT1 transcription factor)
- MT-TE (mitochondrially encoded tRNA glutamic acid)
- LMNB2 (lamin B2)
- MT-TS2 (mitochondrially encoded tRNA serine 2 (AGU/C))
- CAV1 (caveolin 1)
- LMNA (lamin A/C)
- MT-TK (mitochondrially encoded tRNA lysine)
- HLA-DPB1 (major histocompatibility complex, class II, DP beta 1)
- MT-TH (mitochondrially encoded tRNA histidine)
- CTLA4 (cytotoxic T-lymphocyte associated protein 4)
- LMX1B (LIM homeobox transcription factor 1 beta)
- MT-CO3 (mitochondrially encoded cytochrome c oxidase III)
